GO term: Seh1-associated complex
Species: Rattus norvegicus
Database: Gene Ontology annotations
Description: A GTPase-activating protein (GAP) complex that regulates TORC1 signaling by interacting with the Rag GTPase. In S. cerevisiae the complex contains Seh1p, Sec13p, Npr2p, Npr3p, Iml1p, Mtc5p, Rtc1p, and Sea4p.
Identifier: GO:0035859
Synonyms: GATOR complex; SEA complex
Parent terms: is a protein-containing complex
Child terms with annotated genes: GATOR2 complex (11); GATOR1 complex (5)
Aspect: cellular component
Evidence codes: IBA biological aspect of ancestor; IEA electronic annotation

Genes annotated directly (1):
- Wdr59 (WD repeat domain 59): part of, IBA; IEA

Further genes annotated to more specific terms (14):
- Castor1 (cytosolic arginine sensor for mTORC1 subunit 1)
- Castor2 (cytosolic arginine sensor for mTORC1 subunit 2)
- Depdc5 (DEP domain containing 5, GATOR1 subcomplex subunit)
- Mios (meiosis regulator for oocyte development)
- Nprl2 (NPR2-like, GATOR1 complex subunit)
- Nprl3 (NPR3-like, GATOR1 complex subunit)
- Rraga (Ras-related GTP binding A)
- Sec13 (SEC13, nuclear pore and COPII component)
- Seh1l (SEH1-like nucleoporin)
- Sesn1 (sestrin 1)
- Sesn2 (sestrin 2)
- Sesn3 (sestrin 3)
- Szt2 (SZT2 subunit of KICSTOR complex)
- Wdr24 (WD repeat domain 24)
